Organism: Homo sapiens
Source: KEA3, STRING library
Content: functional partners from STRING

Associated proteins (1154):
SYNJ2BP CBLC PLXNA4 AXL LRRTM1 CUL2 NTRK3 SEMA3G PTPRM MPP1 MRPL16 RHOF INPP5B SHANK1 TNS3 RBM15B NRXN3 UNC5A STK40 GDF5 PPM1L ARF1 RHOT2 UBE2E1 BCAR1
SHANK2 FKBP1A RAD21L1 FKBP15 KDM6B PDGFRB ZBTB18 KDM6A OS9 PTPRS TSSK2 KCNAB2 RTN4R SEMA3D UBE2B MAPK7 FRAT1 CTNNB1 WNT1 CARNS1 KIDINS220 TP53 SCARF2 SKP1 CDC42
KCNH3 RGS17 VAPB DPY30 PLXND1 ANKRD61 SASH1 RPL10 SMARCC2 NUMB NTN1 SLC11A2 SSH3 SPNS3 EPHA1 RIT2 RRAS2 NAP1L5 SEL1L GCN1 CDC34 GRAP WNT4 RGS12 KSR1
SEC23B RASD1 PLXNC1 ARL8B OPRL1 IGLL5 INPP5E ABL2 FOXO4 CASK ASH1L YWHAH ITSN2 FKBP11 TRIB3 PBRM1 HSPBP1 RORA CHEK1 SYNJ1 LRRTM2 FKBP6 SEMA4G PIDD1 AXIN2
GFAP ARL5C DNM1 NCK2 ANKRD35 FGFR1 PIM1 SATB2 PTPRA KEL NTNG2 RAB39B DLG2 UTP25 GRAPL FGFR2 PDP2 FRMPD2 SLIT1 UBE2D1 PTPN23 DVL3 KCNIP3 DSTN ACTL9
CERS1 RGS9 VEGFA PLCD3 RET RGS3 KIF21B C1QL1 CFL1 MSTN SEMA4C UBE2D4 PPP3R1 PTPRN SOX10 GRIP2 IPCEF1 PTPN11 ARF5 ROBO1 DVL1 PDZRN3 UBE2T IGDCC3 PPP4C
PLCH1 PLCG2 PSENEN PDZD7 PPP1R16B NR4A2 EPHA5 SH2D1B RASL10B ANKHD1 LRRC4B ATP2B3 PIM3 GOPC HDAC11 SEL1L2 ERBB3 PPP1CA CAMK2G ARF4 ANKRD53 CNTN6 ZIC1 KIF3B GYS2
EPHB4 ARPC1A SHC3 GIGYF1 PDK2 FOS FN1 RGS4 AP2A1 MOSPD1 RHOBTB2 SMAD2 GNAO1 STK32C PRRT3 RASL12 RASD2 VPS41 ZNF622 CLTB IRS2 MMP2 PTPRB TRIM10 DIRAS3
PANX1 PDGFRA AXIN1 UBE2K ATN1 MTA3 SASH3 PHKG2 RELN RERE MELK LMO7 DOK7 CASKIN1 PSEN1 PLXNB1 SEMA3A PTPN18 PTK2 NTF4 SEMA6C CARD11 EFNA4 ATXN2 CSF1R
PDZRN4 PNMA8B MTA2 HDAC9 PNMA3 CTNND1 KCNS1 ROBO2 PTPRR DCN NR4A1 MED12L MAPK8 NLGN4X UBE2R2 DCLK1 DIP2A UBE2E3 SPRED3 PAK5 KIF16B DNAJC6 PAIP1 ETNK1 DERL3
RAC3 DDR2 CAMKK1 MAPK12 AMH EFNB1 TRIM23 TBKBP1 PTK7 RPS15 SLIT3 GDF1 KCNIP1 ARHGEF28 TEK RAP2B SMAD4 INPP5D DUSP8 ARL4C EPHA8 TRAF7 BMP2 NAP1L3 EPS15
RAB4B SLC37A2 USH1C CPLANE2 GOLT1B HSP90AA1 IL16 PLCB4 PCDH9 PARD3B CLSTN3 ZYX RAP1A MAP2K2 WFDC1 EFNB3 SLC6A7 KIFC2 KIF1A MAPK3 ATAD2B PCDH11X LRIT3 RAP1B NTRK1
BMP10 SLC11A1 PPP2CB PLCB3 RAPGEF1 EGFLAM PXN RAB25 MAPK15 IRS1 PTPN5 PPP2R2C FEZF1 MUSK DIRAS1 THRA RTN4RL1 GRB7 MAP2K4 SRF CHL1 AP2A2 PPM1N RAB39A SHH
TNFAIP1 REM1 ARL4D PRKAA2 DNAJC27 SAMSN1 PDK4 ERGIC3 OMG RHBDL2 RNASEL PIM2 RAC2 IL13RA2 CYTL1 PTEN INHBA RAD51D RHOT1 AMIGO1 SEC23A PTPN9 APC EPHB3 NUMBL
ENAH POGK ANKLE1 EPHA3 IGHV4-38-2 CSNK1G2 DUSP9 MAPRE3 NTF3 RGS21 FLT1 MDGA2 PPP2R5A NLGN2 EIF4G3 EYS ARL17A AKT1 CNTN4 RAD51 FMN2 PTPN7 TUBB4A ARHGEF7 SMARCE1
PTPN21 PTPN1 PLXNA2 TSSK6 RGS18 ERBB2 RIT1 FGFR4 DAB1 EIF4G1 PPP2R5D RGS10 SPRED1 ATP13A3 YWHAE DERL2 PPEF1 NCKAP1 LRCH4 SRC CBLB FGF2 RAB11A NEO1 ELF2
BMP8B GDF15 SPRED2 RAP2C CPNE9 ATF6B PLXNB2 UBE2N MAPK14 SLIT2 ARL4A DAAM2 AP2M1 NRGN LEFTY2 KIF3C UAP1L1 PDZD4 PTPN6 NPS PTPN13 BIRC6 RASL11A APH1B WDR64
ARL9 CSNK2B PTPRO FMN1 UBE2G1 ARF3 PTK2B SMARCD3 MAP3K5 SH2D1A KIT RBM15 MAPK13 SHC4 PIK3CA SGK3 GRB2 MIB2 TOP1 HUNK MAPK6 AP3M2 GAS7 NF1 ROBO3
MAPK4 IL13 PARD6B RASGRP2 PPM1B CHKA TSSK4 YWHAG RAB4A KIF3A MRAS CLIP4 DUSP26 IGF2 IGF1 SYNPO2 RGS14 TNKS INS-IGF2 RGS7 PSKH2 FLT4 MAP7D1 SKAP2 PTPRE
RGS1 LNX1 DMC1 ARL11 EP300 AP2B1 UBE2C PTPRK DIRAS2 SPEN RND3 VPREB1 BPTF ANK2 SERTM1 CLTCL1 DVL2 PPP5C NODAL KIF1B H2AZ2 SETBP1 GRID2IP STAT3 MYSM1
DCX ZIC4 TRPC4 DAG1 GPN2 CPNE8 AGO2 ERLEC1 CSNK1G3 EDRF1 GEM MAG ANK1 FKBP4 PROZ MTA1 UBE2L3 TM4SF1 RABGEF1 BRD9 PDZK1 EPHA7 VAV2 WNT2 ARHGEF16
NCAM1 PLCD4 PACSIN1 H2AZ1 ALB PLXDC2 UAP1 LONRF2 DOK1 CHADL LDB1 ZFYVE19 TPTE SART3 HPCAL4 LRRC4C BMP15 SOX6 SEMA4B GAK A1BG-AS1 SEMA4A ADAM29 ARL15 RND1
BDNF LRRTM4 TMEM47 PPP6C CRIM1 UBE2S UBE2D2 EPHA10 IQSEC2 ANK3 FKBP7 ANKDD1A CAMK2D NT5M ARL1 FKBP2 ARL5A KAT2A SAMD5 KIF5C TSSK1B RHEBL1 TNS2 DLG4 PCDH20
PERP ARVCF RHBDL1 RHEB OBSCN IGHV3-11 PAK3 RGS20 ABI3 PIK3CG CABP1 UBE2Z CTNND2 DCC NRXN1 PLXNA3 GRIN2B FZD1 MMP9 NOTCH1 FAM174C RHOV TIE1 ADGRL2 KNDC1
RGS19 BCL11B PPP2R5B RAD21 UBE2W FKBP5 EFNB2 PRKACA RHOBTB1 AIF1 ALG11 IGSF9B PLCL1 CASKIN2 PTPRH CFL2 PARD6G DIP2C EGFR INMT DLG5 RRAS RAB11B TNK2 FGFR3
DUSP18 EPHA2 GDF9 RHOC WHRN MOSPD3 JAG1 TTC13 STAM KCNIP2 CLTC STYX MEIS2 SEMA4F PPM1K LRRC7 LMTK3 CREBBP FXYD6 NTN5 RAB14 INHBE SOFU1 ATOH7 ADAM10
KLK5 RAB2A CDK18 ITGA2 RASL11B GYS1 MAP3K6 NHERF1 UNC5D PDK3 ARL13B ANKRD65 PAK4 GRM7 PTPRT VAMP2 CDK8 ZNF442 MAP3K15 APP VRK2 RALA DDR1 FGB ILKAP
ARHGAP4 SEMA3B PTPN22 GRIN1 YWHAZ TNS1 FYN NIM1K PRKAA1 SEMA6A EVL TAB1 XRCC3 MAGI3 CD4 CLEC2L PTPRG PDZD2 NGF TAF7L PTPN3 RPS27A GP1BA PPTC7 RHOH
GRM3 CAMK1G TLR9 NRAS CBLN1 CRKL FSBP ALG2 HIPK4 EGF CDH20 PDPK1 GDNF LNX2 NRXN2 PKHD1L1 TRPV6 CALM3 ZFYVE1 TPTE2 SPNS2 DOC2B DERL1 PAK2 REC8
PAG1 SDK1 DAAM1 DLL4 RHOA PLAC8 STAM2 BCAN RAD51B VASP PPM1A COL13A1 EFNA5 GRAP2 BCL6 PELI3 NCKAP1L NAGS FHDC1 BMP8A CDK12 GIT1 SIL1 GDF7 EIF4G2
ERAS SMARCC1 PLCB1 RERG TRAP1 LRRC4 CDK19 WNT7A ITGA8 ALG1 SLC17A7 UBE2E2 TRPV5 MAP2K5 INPP5J DOCK4 INS KDR RASL10A KALRN FRS3 IL15RA RYK SEMA3F HELZ2
CDK13 PDK1 GDF3 PPP1CB ERBB4 GIN1 ABCD2 CLSTN1 AZI2 PDZD11 RHBDL3 IGHV3-43D VSNL1 NAP1L2 DAB2 FKBP14 LRTM2 CSMD3 ABI1 RABL2B CBL RGS11 GDF2 ALG1L1P TRRAP
LYPD6 STAT1 TENM3 MAPK1 BRD7 RGS13 KRAS RABL2A ATXN2L PTPRU FKBP8 RHOQ PATJ RASA1 IGHV3-15 CALB2 MTOR PAK1 TYRO3 NR4A3 NTRK2 UCK1 INCA1 ATP2B2 OCRL
YWHAQ NR2F2 USP32 DOK3 CNTN3 HACE1 ABTB1 SEMA5A SORCS3 INHBC LRRN1 FKBP10 HPCA STAT6 LINGO1 MYL12A PICK1 PTPRC ATP13A5 CACNA1I NME8 GDF11 TAMALIN HGF PLCH2
KIF1C TRIB1 FRAT2 HGS LRIT1 ETNK2 PHLPP2 TGFB3 DOK4 INF2 CDH6 UBE2I NAPB PDP1 APH1A PVALB SEMA3E TJP1 NLGN3 FKBP1C PTPN2 MAPK11 TTN RHOU SHC1
PTPRF RND2 SEMA6B ILK TNKS2 DLG3 SHC2 PLCZ1 GIPC2 PPP1R12C UBE2O KIF5A ABI2 NGEF RGS6 GDF10 STAT2 UBE2U UBE2A MYCN SEMA3C AP2S1 PLEC ROCK2 RPL10L
WAS NRP1 VAPA ARL5B RGS8 PLCD1 STK11 DIP2B GRIP1 PLCL2 ANKRD44 ARL6 CRK RAB2B RAP2A RHOD LRGUK ARL16 PPP5D1P MIB1 HTR3C NHERF4 FKBP9 HSPG2 OGT
RHOG UNC5C ROBO4 CNTN2 LDB2 CNTN1 PPM1F FKBP3 PSD2 DOK5 GIGYF2 PTPN14 WASL UBE2J1 LINGO3 RHOB SPDEF PTPN12 ARL14 BMP6 PPM1E GFRA2 CDH1 NLGN1 STAT5B
BMP7 PSEN2 FLT3 KMT2C PPEF2 ST6GALNAC5 RHOBTB3 NHERF2 TSHZ1 SEMA7A BUB1B-PAK6 CLSTN2 ATP13A2 ITSN1 INHBB SFN ARL17B LEFTY1 HSF4 SEMA6D ANKDD1B UGP2 DSCAML1 TP53RK HPCAL1
HRAS CYSTM1 NEK10 ANKRD17 EPHA4 HSP90AB1 GNAQ IHH PLCB2 CAMK2A H3-7 MET NTNG1 PTPRN2 UBE2D3 ANKRD24 INPP5K HSP90B1 NKX2-1 TSHZ3 AGRN NCSTN EPHB1 BMP5 PPP2CA
DSCAM NRG1 ACP1 INHA TRIB2 ATF6 CDH9 FRS2 PKM NDUFB4 RAB6B RERGL PLCE1 PPP2R5E ALG1L2 ANKAR PLXNB3 RAB42 IRS4 EFNA3 CNKSR1 ARL3 SEMA5B LRFN2 GAPDH
PPP3CA PPM1D PTPRZ1 PARD6A PSD CD247 CNKSR2 INPPL1 PTPN4 ASB7 EPO PPP3CC PTPRQ BMP4 DOK6 IQSEC3 LGR5 PP2D1 PPP1CC PASK PTPN20 RGS16 LRP8 RAD51C PARD3
ANKEF1 YWHAB RESP18 WNT5A TFPI2 CDK5 GDF6 CDH17 TGFB1 CYTIP DOK2 SDK2 GSX2 TNRC6C SOX5 NMRK2 PAX6 TAF7 RASGRF1 PTPRD VAV3 RAB12 PI4KA CSNK1G1 REM2
PDLIM1 CAMK2B VAV1 ABL1 ATP13A4 TIAM1 PLXNA1 LRFN1 PIK3R2 ARHGAP35 PIGA SEMA4D RHOJ C8B SDCBP STAT4 UBE2L6 NGFR CLTA PKLR EFNA2 VAMP1 SYN1 ARL10 ARL8A
MYC TGFB2 EIF4EBP2 CPNE5 RRAD PLCG1 MED12 PSMA8 PPP2R5C CALN1 ARHGEF15 VPS35 RAC1 SLC35B1 STAT5A LRRC3B GATA1 NCK1 SYNGR1 MST1R TNS4 RTN4 RALB EYA4 RGS5
C1QL3 RASGRF2 FMNL1 CDH2 CHKB APC2 BMP3 PTPRJ PGR PPP3CB KIAA1614 AFDN EPHB2 SLF1 PPM1G MPDZ EFNA1 ARF6 TAF3 TSSK3 APIP FEZF2 DUSP19 SYNJ2 RGS2
ANKRD60 FKBP1B EPHA6 MAP2K1

Kinase: EPHB6 (EPH receptor B6)
